# PMC10258023-aging-15-204743-s002.xlsx-Sheet1-Supplementary Table 1 p53-DREAM And RB E2F Genes Were Downregulated In Replicative And TNF-α Induced Senescence KCNIP3

Organism: Homo sapiens
Source: Enrichr library Rummagene transcription factors
Set type: gene sets mined from supplementary tables of open-access papers
Resource: https://rummagene.com/

Genes (210):
ANLN, CIT, H3C2, SPC25, SLFN11, EMP2, MAD2L1, PHF19, TCF19, LITAF, MELK, TACC3, SACK1D, KIF18B, PHGDH, TMPO, PCLAF, HJURP, ITM2A, NDN, TK1, KIF11, ORC1, CCNA2, HPDL,
TMEM97, H2BC13, RRM2, BUB1B, SFXN2, RRM1, CDCA5, CDCA8, PSRC1, PLAC8, HMGCS1, CDC25A, EZH2, BIRC5, APOBEC3B, NCAPH, LMNB1, ALDH1A2, GINS3, PALD1, TMEM106C, SKA1, XRCC2, CCNB1, CENPF,
IQGAP3, KIF4B, MCM2, RAD54L, TSPYL5, CDC25C, CKAP2L, GAL, H2AC4, KIF20A, RFC3, ERCC6L, DHFR, CDKN3, MCM4, KIF15, H3C15, SERPINB2, SPC24, MASTL, RPL39L, RFC4, PRIM1, CDC20, NID2,
PTGS2, TRIP13, MCM5, EXO1, TOP2A, BRCA2, KIF23, H2AC8, CEP55, MCM7, CENPA, E2F8, RAD51, FOXM1, MKI67, KIF22, H1-5, TMEM88, GTSE1, ITGB3BP, NCAPG2, CCNE2, CDCA2, GIPC2, SKA3,
PTTG3P, CDC45, PLA2G4A, RBL1, PKMYT1, HSPA2, GMNN, CDCA7, H1-3, APOBEC3G, H2AC21, H2AC12, TPX2, PBK, CENPM, FST, TROAP, SUV39H1, SPAG5, UBE2C, FASN, ESPL1, PLK1, PIMREG, SHCBP1,
CFI, CHAF1B, KIF20B, ASF1B, ATAD2, MGMT, RACGAP1, DLGAP5, NPR1, ETV4, TSPAN7, CENPI, CCNB2, H1-1, MCM6, RAD51AP1, RBP1, SCD, AURKB, PLK4, PTTG2, NUF2, DEPDC1, NCAPG, SLC38A5,
DOK5, SULF1, ARHGAP11A, FXYD6P3, NDC80, ZWINT, WDR76, FANCD2, DEPDC1B, GINS2, SGO1, KIF2C, APOBEC3H, KIF14, MTFR2, ASPM, BUB1, DTL, KIF4A, MEOX2, MND1, FXYD6, H1-4, MCM10, MTFP1,
HELLS, DHFR2, CENPE, APOBEC3D, TTK, H3C14, CDH11, CDCA3, KIFC1, NUSAP1, APOBEC3F, PTTG1, H3C13, CLSPN, CYB5R2, UHRF1, PRC1, ACAT2, CENPU, HMGB2, KNL1, CPE, H2BC5, TICRR, CDC6,
CDT1, CCNF, SLFN13, MYBL2, SGO2, GINS1, CENPK, AIF1L, SMC4, GINS4

Study: PMC10258023
